nephronophthisis
Caenorhabditis elegans, Alliance of Genome Resources disease annotations

A kidney disease that is characterized by a chronic tubulointerstitial nephritis that progress to terminal renal failure during the second decade (juvenile form) or before the age of 5 years (infantile form) resulting from dysfunction of ciliary proteins (ciliopathy).

Identifier: DOID:12712
Synonyms: medullary cystic disease; medullary cystic kidney
Parent terms: is a autosomal recessive disease; is a cystic kidney disease
Child terms with annotated genes: nephronophthisis 1 (1); nephronophthisis 2 (1); nephronophthisis 4 (1); nephronophthisis-like nephropathy 1 (1); nephronophthisis 11 (1); nephronophthisis 12 (1); nephronophthisis 9 (1); nephronophthisis 13 (1); nephronophthisis 16 (1); nephronophthisis 19 (1); nephronophthisis 20 (1)
Evidence codes: IEA electronic annotation; IMP mutant phenotype

Associated genes (9):
- dyf-11 (TRAF3-interacting protein 1): implicated via orthology, IEA based on ift54 (Dre)
- ift-139 (Tetratricopeptide repeat protein 21 homolog): implicated, IMP (gk477) PMID:27515926
- K07H8.2 (SLC41A/MgtE integral membrane domain-containing protein): implicated via orthology, IEA based on SLC41A1 (Hsa)
- mks-3 (Meckelin): implicated via orthology, IEA based on TMEM67 (Hsa)
- mks-5 (Protein fantom): implicated via orthology, IEA based on RPGRIP1L (Hsa)
- mksr-1 (B9 domain-containing protein 1): implicated, IMP PMID:18337471
- nphp-1 (Nephrocystin-1-like protein): implicated, IMP PMID:16291722; IMP PMID:15817158; IMP (ok500) PMID:18316409 | implicated via orthology, IEA based on NPHP1 (Hsa)
- nphp-4 (uncharacterized protein): implicated, IMP PMID:18337471; IMP (tm925) PMID:18316409; IMP PMID:16291722; 1 more | implicated via orthology, IEA based on NPHP4 (Hsa)
- yap-1 (Yes-associated protein homolog 1): implicated via orthology, IEA based on Wwtr1 (Mmu)

Further genes annotated to more specific terms (7):
- C06C3.3 (Doublecortin domain-containing protein)
- dyf-2 (WD repeat-containing protein dyf-2)
- icpp-55 (Aminopeptidase P N-terminal domain-containing protein)
- mlt-2 (ANK_REP_REGION domain-containing protein)
- mlt-4 (ANK_REP_REGION domain-containing protein)
- nekl-1 (non-specific serine/threonine protein kinase)
- wdr-62 (Cep57 centrosome microtubule-binding domain-containing protein;Protein kinase domain-containing protein;WD Repeat protein;WD_REPEATS_REGION domain-containing protein)
